Organism: Macaca mulatta
Source: Gene Ontology annotations
Aspect: biological process
Evidence codes: IEA electronic annotation

Genes annotated directly (2):
- BMP4 (bone morphogenetic protein 4): involved in, IEA
- GDF3 (growth differentiation factor 3): involved in, IEA

Further genes annotated to more specific terms (14):
BRD2, CD69, DKK1, EP300, FZD7, GLIS1, IL23A, LOXL3, MESP1, OPA1, SOX17, STAT5A, TBX21, WNT3A

GO term: regulation of cell fate commitment
Any process that modulates the frequency, rate or extent of cell fate commitment. Cell fate commitment is the commitment of cells to specific cell fates and their capacity to differentiate into particular kinds of cells. Positional information is established through protein signals that emanate from a localized source within a cell (the initial one-cell zygote) or within a developmental field.
Identifier: GO:0010453
Parent terms: is a regulation of developmental process; is a regulation of cellular process
Regulates: regulates cell fate commitment
Child terms with annotated genes: negative regulation of cell fate commitment (8); positive regulation of cell fate commitment (5); regulation of cell fate specification (5); regulation of T-helper 17 cell lineage commitment (8)
